Organism: Homo sapiens
Source: miEAA, GO Annotations indirect mature

microRNAs (17):
- hsa-miR-130b-5p
- hsa-miR-142-3p
- hsa-miR-20a-3p
- hsa-miR-335-3p
- hsa-miR-345-5p
- hsa-miR-411-5p
- hsa-miR-452-3p
- hsa-miR-4522
- hsa-miR-4671-5p
- hsa-miR-4699-5p
- hsa-miR-4753-3p
- hsa-miR-6817-3p
- hsa-miR-6873-3p
- hsa-miR-7110-3p
- hsa-miR-7151-5p
- hsa-miR-885-5p
- hsa-miR-889-5p

microRNA set: positive regulation of cortisol secretion (GO:0051464)
